ZGLP1 (zinc finger GATA like protein 1)
Homo sapiens, ChEA3 tissue library, skin

Content: genes co-expressed with the factor in samples of this tissue

Co-expressed genes (300):
RP11-359P18.2, RP11-344N17.2, RP11-568G11.5, TM4SF19-DYNLT2B, DDIAS, RP11-136C24.1, RP11-927P21.7, GOLGA8F, CTC-512J14.1, C1DP3, GAPDHP62, MKRN6P, HTR1DP1, AP001258.5, RP11-231N9.1, RP11-282M16.1, HIGD1AP18, BNIP3P38, AC005838.2, RP11-240E2.2, RP11-449I17.9, PSMC3IP, LRP5L, PHB1P4, POLR2J4,
BANF1P2, RP11-530A18.1, TRAJ23, RP11-254B13.4, HMGN2P22, CTD-2233C11.3, RPL7AP26, PHB1P9, TM6SF2, SHKBP1, RP11-344N17.11, BMS1P21, POLD2, RP11-140L24.3, CENPN, RNF17, AC011753.6, AC109815.2, RPL23AP63, PPIAP1, ACRV1, CCNG1P1, AC007237.2, RP3-343K2.4, PTGES3P2,
RP11-927P21.9, UPF3AP1, RP11-100G15.10, RP11-101P17.14, HDAC11, TK1, COASY, EXOSC3P2, CTD-2576D5.2, RP11-331N16.1, CTA-331F8.1, RP11-403D15.1, POLR2E, AC213203.1, RPS24P6, DNAAF8, IPPKP1, PLA2G12AP1, AC018804.6, ATP5MFP3, EBF2, C8orf58, CTC-412M14.6, AC008850.3, RP11-551L14.8,
HPD, SPATA22, SRP68P3, ZBTB17, RAB24, UBE2V2P4, RP11-464D20.2, CTD-2349P21.1, GOLGA8G, TRIM3, KRT8P39, DHFRP1, RHEBP1, RP11-403F21.4, MYOZ2, SLX9, HRAS, RP11-79L9.2, AC073069.2, RCE1, RP11-156G14.6, RP11-108B14.4, RP11-244H18.4, CCM2, WDR4,
SPAG5, HMGN2P32, RP4-800M22.4, REM2, RAD9A, CXXC1P1, FAM174C, TRAPPC14, GTF2H2C_2, MTG1, TIMM17BP1, CCDC86, MAP3K10, UTP4, UHRF1, ZNF511, COMMD5, ZNF132, RP11-344N17.15, GNG5, RP11-144G6.13, AC007969.5, RP11-344N17.3, CALHM3, AC018634.9,
RP11-201O14.2, AC002310.11, NRL, RP3-363L9.1, C6orf136, HMGB3P10, STMN1, CDK3, CDAN1, SNRPEP5, AC104451.2, OR2S1P, MLST8, SPATA33, BET1L, SRP9P1, COPRS, TROAP, FBXL6, FAM53A, TEAD4, BAD, HMGN2P18, CCDC124, RNASE3,
MRPL4, NDUFS8, AC005255.3, E2F1, AAMP, RPL21P41, TRIP4, RPL15P3, MLF2, ARSJ, PAFAH1B3, CTDNEP1, NUDT1, RP1-168P16.3, MTND1P15, AC007283.4, AKR1B1P6, ST13P5, ZNF836, LL0XNC01-116E7.4, RP11-1H15.1, PDXP, SURF2, LIN37, PPP1R14B,
DDX12P, RP11-109N23.6, RP4-583P15.15, UBE2L3, YJU2, OGG1, TRMT1, HMGB3P26, MRPS24, DSN1, H2AZ1, POLE3, PKMYT1, HMGB3P30, GPATCH3, RECQL4, NUDT11, DGCR6, TSEN34, COX8A, ADPRS, YIF1A, SAMD1, ANKRD2, CFL1,
CENPO, NIT1, GALNS, CHTF18, POLDIP2, LZTR1, PRR22, IQCC, RPL39P40, TMEM106C, POLR2C, NF1P11, OSTF1P1, PYCR3, RP11-50D9.1, RNASEH2A, PSMD11, PCNA, CDR2L, RPL10P3, RP11-419M24.5, POC1A, AC114737.3, METTL26, ELP4,
HIRA, RSL24D1P5, RP11-462B18.1, GPR137, ECHS1, EXOSC5, DTYMK, AB019441.29, C19orf47, LMF2, C9orf40, ZNF579, DUS3L, PDE1A, GS1-531I17.2, CCDC116, RP11-69M1.4, RP11-572P18.1, ZNF816-ZNF321P, DCTN2, FAM86B2, RPUSD1, SKIC2, BAK1P1, RP11-269M20.1,
CTD-2116N17.1, MND1, PHF7, RP11-193H5.2, VPS9D1, CLPP, ASB16, INTS11, ACD, FAAP20, CTD-2290P7.1, PIGY, POLD4, RNASE2, BRICD5, UBE2J2, ERI3, C19orf25, FANCA, DOHH, RNPEP, LYPLA2P1, ADRM1, AGPAT1, AIP,
PHF19, BUD23, HNRNPFP1, PNKP, SLC25A39, MRPL12, PSMG3, CBX3P9, ZNF526, DDX19B, RMDN3, RPS28P7, AC004057.1, MRPS7, TMEM191A, CDH24, RP11-188I24.1, SRM, ABCF1, BORCS8-MEF2B, SNAPC2, HAT1, AC092798.2, RP11-542C16.2, AURKAIP1
